Disease: Neurologic Gait Disorders
Species: Rattus norvegicus
Database: Rat Genome Database disease ontology annotations
Description: Gait abnormalities that are a manifestation of nervous system dysfunction. These conditions may be caused by a wide variety of disorders which affect motor control, sensory feedback, and muscle strength including: CENTRAL NERVOUS SYSTEM DISEASES; PERIPHERAL NERVOUS SYSTEM DISEASES; NEUROMUSCULAR DISEASES; or MUSCULAR DISEASES.
Identifier: DOID:9006230
Synonyms: athetotic gait; Broadened Gait; Charcot's Gait; Charcot Gait; Charcot Gaits; Charcots Gait
Parent terms: is a Neurologic Manifestations
Child terms with annotated genes: neurodevelopmental disorder with white matter abnormalities and gait disturbance (1); gait apraxia (2); Gait Ataxia (87); Neurodevelopmental Disorder with Microcephaly, Impaired Language, and Gait Abnormalities (1); NEURODEVELOPMENTAL DISORDER WITH GAIT DISTURBANCE, DYSMORPHIC FACIES, AND BEHAVIORAL ABNORMALITIES, X-LINKED (1); Neurodevelopmental Disorder with Microcephaly, Impaired Language, Epilepsy, and Gait Abnormalities (1)
Evidence codes: ISO sequence orthology

Genes annotated directly (47):
- Rtn4ip1 (reticulon 4 interacting protein 1): ISO from ClinVar PMID:28492532
- L1cam (L1 cell adhesion molecule): ISO from CTD PMID:7920660
- Sox11 (SRY-box transcription factor 11): ISO from ClinVar PMID:25741868
- Sacs (sacsin molecular chaperone): ISO from ClinVar PMID:18465152
- Hgsnat (heparan-alpha-glucosaminide N-acetyltransferase): ISO from ClinVar PMID:25741868
- Msto1 (misato mitochondrial distribution and morphology regulator 1): ISO from ClinVar PMID:25741868
- Gjb1 (gap junction protein, beta 1): ISO from ClinVar PMID:14960772
- Als2 (alsin Rho guanine nucleotide exchange factor ALS2): ISO from ClinVar PMID:25741868
- Gjb2 (gap junction protein, beta 2): ISO from ClinVar PMID:10218527
- Kdm6a (lysine demethylase 6A): ISO from ClinVar PMID:25741868
- Flvcr1 (FLVCR choline and heme transporter 1): ISO from ClinVar PMID:25741868
- Med12 (mediator complex subunit 12): ISO from ClinVar PMID:28492532
- Gabrb2 (gamma-aminobutyric acid type A receptor subunit beta 2): ISO from ClinVar PMID:25741868
- Csf1r (colony stimulating factor 1 receptor): ISO from ClinVar PMID:22197934
- Naxd (NAD(P)HX dehydratase): ISO from ClinVar PMID:25741868
- Vac14 (VAC14 component of PIKFYVE complex): ISO from ClinVar PMID:25741868
- Cit (citron rho-interacting serine/threonine kinase): ISO from ClinVar PMID:25741868
- Rlim (ring finger protein, LIM domain interacting): ISO from ClinVar PMID:25741868
- Ddx3x (DEAD-box helicase 3, X-linked): ISO from ClinVar PMID:25741868
- Scn2a (sodium voltage-gated channel alpha subunit 2): ISO from ClinVar PMID:18414213
- Spast (spastin): ISO from ClinVar PMID:20932283
- Capn1 (calpain 1): ISO from ClinVar PMID:17576681
- Mpz (myelin protein zero): ISO from ClinVar PMID:10071056
- Dars1 (aspartyl-tRNA synthetase 1): ISO from ClinVar PMID:28492532
- L2hgdh (L-2-hydroxyglutarate dehydrogenase): ISO from ClinVar PMID:16134148
- Eftud2 (elongation factor Tu GTP binding domain containing 2): ISO from ClinVar PMID:26507355
- Ano3 (anoctamin 3): ISO from ClinVar PMID:25741868
- Sbds (Sbds, ribosome maturation factor): ISO from ClinVar PMID:12496757
- Htra1 (HtrA serine peptidase 1): ISO from ClinVar PMID:25741868
- Polr3a (RNA polymerase III subunit A): ISO from ClinVar PMID:16199547
- Nus1 (NUS1 dehydrodolichyl diphosphate synthase subunit): ISO from ClinVar PMID:25741868
- Atm (ATM serine/threonine kinase): ISO from ClinVar PMID:25741868
- Invs (inversin): ISO from ClinVar PMID:12872123
- Trio (trio Rho guanine nucleotide exchange factor): ISO from ClinVar PMID:25741868
- Setx (senataxin): ISO from ClinVar PMID:25741868
- Msl3 (MSL complex subunit 3): ISO from CTD PMID:30224647
- Far1 (fatty acyl CoA reductase 1): ISO from ClinVar PMID:25741868
- Tuba1a (tubulin, alpha 1A): ISO from ClinVar PMID:25741868
- Grid2 (glutamate ionotropic receptor delta type subunit 2): ISO from ClinVar PMID:25741868
- Tusc3 (tumor suppressor candidate 3): ISO from ClinVar PMID:18455129
- Mtor (mechanistic target of rapamycin kinase): ISO from ClinVar PMID:28492532
- Spg11 (SPG11 vesicle trafficking associated, spatacsin): ISO from ClinVar PMID:18079167
- Cyp2u1 (cytochrome P450, family 2, subfamily u, polypeptide 1): ISO from ClinVar PMID:23176821
- Steep1 (STING1 ER exit protein 1): ISO from ClinVar PMID:25741868
- Cntnap2 (contactin associated protein 2): ISO from ClinVar PMID:19896112
- Ttc19 (tetratricopeptide repeat domain 19): ISO from CTD PMID:21278747
- Sod1 (superoxide dismutase 1): ISO from CTD PMID:21867702

Genes annotated directly: ISO from ClinVar (9):
- Ebf3 (EBF transcription factor 3)
- Stag1 (STAG1 cohesin complex component)
- Shank3 (SH3 and multiple ankyrin repeat domains 3)
- Atrx (ATRX, chromatin remodeler)
- Scn11a (sodium voltage-gated channel alpha subunit 11)
- Nrxn1 (neurexin 1)
- Gch1 (GTP cyclohydrolase 1)
- Dock3 (dedicator of cyto-kinesis 3)
- Stxbp1 (syntaxin binding protein 1)

Further genes annotated to more specific terms (81):
- Chat (choline O-acetyltransferase)
- Hibch (3-hydroxyisobutyryl-CoA hydrolase)
- Tango2 (transport and golgi organization 2 homolog)
- Fa2h (fatty acid 2-hydroxylase)
- Kcnt1 (potassium sodium-activated channel subfamily T member 1)
- Atp1a3 (ATPase Na+/K+ transporting subunit alpha 3)
- Vamp2 (vesicle-associated membrane protein 2)
- Ctsa (cathepsin A)
- Chchd10 (coiled-coil-helix-coiled-coil-helix domain containing 10)
- Atxn7 (ataxin 7)
- Med13l (mediator complex subunit 13L)
- Wwox (WW domain-containing oxidoreductase)
- Pura (purine rich element binding protein A)
- Slc2a1 (solute carrier family 2 member 1)
- Ext1 (exostosin glycosyltransferase 1)
- Cacna1h (calcium voltage-gated channel subunit alpha1 H)
- Cyp27a1 (cytochrome P450, family 27, subfamily a, polypeptide 1)
- Sptbn2 (spectrin, beta, non-erythrocytic 2)
- Grin2a (glutamate ionotropic receptor NMDA type subunit 2A)
- Snapc4 (small nuclear RNA activating complex, polypeptide 4)
- Hars1 (histidyl-tRNA synthetase 1)
- Pigg (phosphatidylinositol glycan anchor biosynthesis, class G)
- Tcf4 (transcription factor 4)
- Npc1 (NPC intracellular cholesterol transporter 1)
- Rab11a (RAB11a, member RAS oncogene family)
- Mecr (mitochondrial trans-2-enoyl-CoA reductase)
- Phactr1 (phosphatase and actin regulator 1)
- Pmpcb (peptidase, mitochondrial processing subunit beta)
- Mboat7 (membrane bound acylglycerophosphatidylinositol O-acyltransferase MBOAT7)
- Pus7 (pseudouridine synthase 7)
- Wwox<lde>
- Kif1a (kinesin family member 1A)
- Ercc4 (ERCC excision repair 4, endonuclease catalytic subunit)
- Rogdi (rogdi atypical leucine zipper)
- Kctd7 (potassium channel tetramerization domain containing 7)
- Huwe1 (HECT, UBA and WWE domain containing E3 ubiquitin protein ligase 1)
- Kbtbd13 (kelch repeat and BTB domain containing 13)
- Des (desmin)
- Stub1 (STIP1 homology and U-box containing protein 1)
- Col4a1 (collagen type IV alpha 1 chain)
- Nubpl (NUBP iron-sulfur cluster assembly factor, mitochondrial)
- Myt1l (myelin transcription factor 1-like)
- Dhps (deoxyhypusine synthase)
- Rab3a (RAB3A, member RAS oncogene family)
- Rfc1 (replication factor C subunit 1)
- Kcnc3 (potassium voltage-gated channel subfamily C member 3)
- Mme (membrane metallo-endopeptidase)
- Syne1 (spectrin repeat containing nuclear envelope protein 1)
- Wdr45 (WD repeat domain 45)
- Elovl4 (ELOVL fatty acid elongase 4)
- Mfsd8 (major facilitator superfamily domain containing 8)
- Rint1 (RAD50 interactor 1)
- Pafah1b1 (platelet-activating factor acetylhydrolase 1b, regulatory subunit 1)
- Frmd5 (FERM domain containing 5)
- Atp8a2 (ATPase phospholipid transporting 8A2)
- Kcnq2 (potassium voltage-gated channel subfamily Q member 2)
- Adcy5 (adenylate cyclase 5)
- Tceal1 (transcription elongation factor A like 1)
- Fam177a1 (family with sequence similarity 177, member A1)
- Pla2g6 (phospholipase A2 group VI)
- Itsn1 (intersectin 1)
- Kcna3 (potassium voltage-gated channel subfamily A member 3)
- Uchl1 (ubiquitin C-terminal hydrolase L1)
- Chrnb1 (cholinergic receptor nicotinic beta 1 subunit)
- Sdha (succinate dehydrogenase complex flavoprotein subunit A)
- Ankrd17 (ankyrin repeat domain 17)
- Cacna1g (calcium voltage-gated channel subunit alpha1 G)
- Fitm2 (fat storage-inducing transmembrane protein 2)
- Tcf20 (transcription factor 20)
- Polg (DNA polymerase gamma, catalytic subunit)
- Yars1 (tyrosyl-tRNA synthetase 1)
- Eif2b5 (eukaryotic translation initiation factor 2B subunit epsilon)
- Cacna1b (calcium voltage-gated channel subunit alpha1 B)
- Mast3 (microtubule associated serine/threonine kinase 3)
- Pnpla6 (patatin like domain 6, lysophospholipase)
- Nars1 (asparaginyl-tRNA synthetase 1)
- Rnu4-2 (RNA, U4 small nuclear 2)
- Lhx2 (LIM homeobox 2)
- Myo7a (myosin VIIA)
- Ifih1 (interferon induced with helicase C domain 1)
- Arsa (arylsulfatase A)
